# lipid localization (GO:0010876)

Organism: Rattus norvegicus
Source: miEAA, GO Annotations indirect mature

microRNAs (4):
rno-miR-107-3p, rno-miR-27a-3p, rno-miR-103-3p, rno-miR-19b-3p
